GO term: branched-chain amino acid transport
Species: Xenopus tropicalis
Database: Gene Ontology annotations
Description: The directed movement of branched-chain amino acids into, out of or within a cell, or between cells, by means of some agent such as a transporter or pore. Branched-chain amino acids are amino acids with a branched carbon skeleton without rings.
Identifier: GO:0015803
Synonyms: branched-chain aliphatic amino acid transport; branched-chain amino-acid anion transport
Parent terms: is a carboxylic acid transport; is a nitrogen compound transport
Child terms with annotated genes: isoleucine transport (1); L-leucine transport (4)
Aspect: biological process
Evidence codes: IBA biological aspect of ancestor

Genes annotated directly (1):
- slc25a44 (solute carrier family 25 member 44): involved in, IBA

Further genes annotated to more specific terms (4):
slc6a17, slc3a2, slc6a15, slc43a2
